# RITONAVIR

Organism: Homo sapiens
Source: Harmonizome dataset DGIdb Drug Targets 2026
Set type: drug
Association: protein-drug associations by data aggregation and curation
Measurement: association by data aggregation

A L-valine derivative in which the alpha-nitrogen of L-valinamide is substituted with a methyl{[2-(propan-2-yl)-1,3-thiazol-4-yl]methyl}carbamoyl group and the amide nitrogen by a (2S,4S,5S)-4-hydroxy-1,6-diphenyl-5-{[(1,3-thiazol-5-ylmethoxy)carbonyl]amino}hexan-2-yl group. An antiretroviral drug from the protease inhibitor class used to treat HIV infection and AIDS, it is often used as a fixed-dose combination with another protease inhibitor, lopinavir. (Chemical Entities of Biological Interest Ontology, CHEBI_45409)

Genes (26):
APOC1, TOMM40, APOC3, TAS2R1, TAS2R8, CXCL10, UGT1A7, UGT1A3, TLR4, APOE, CYP3A43, CYP3A7, CYP2E1, CYP2B6, IFNL3, ABCC2, TAS2R14, CYP3A5, ABCC1, UGT1A1, NPSR1, ABCB1, KAT2A, CYP3A4, CYP2D6,
VDR

Link: https://dgidb.org/results?searchType=drug&searchTerms=RITONAVIR
